GO term: microvillus
Species: Sus scrofa
Database: Gene Ontology annotations
Description: Thin cylindrical membrane-covered projections on the surface of an animal cell containing a core bundle of actin filaments. Present in especially large numbers on the absorptive surface of intestinal cells.
Identifier: GO:0005902
Parent terms: is a actin-based cell projection
Child terms with annotated genes: microvillus membrane (17)
Aspect: cellular component
Evidence codes: IBA biological aspect of ancestor; IEA electronic annotation; ISS sequence or structural similarity

Genes annotated directly (5):
- MSN (moesin): located in, IEA; ISS | is active in, IBA
- RDX (radixin): located in, IEA; ISS | is active in, IBA
- TGFB1 (transforming growth factor beta 1): colocalizes with, ISS; IEA
- VIL1 (villin 1): located in, IEA; ISS
- WWOX (WW domain containing oxidoreductase): colocalizes with, IEA

Genes annotated directly: is active in, IBA | located in, IEA (7):
- ANKS4B (ankyrin repeat and sterile alpha motif domain containing 4B)
- ENPP7 (ectonucleotide pyrophosphatase/phosphodiesterase 7)
- EZR (ezrin)
- GRXCR2 (glutaredoxin and cysteine rich domain containing 2)
- MYO1A (myosin IA)
- MYO1C (myosin IC)
- MYO1G (myosin IG)

Genes annotated directly: located in, IEA (31):
AQP5, ATP6V1A, ATP6V1B2, AVIL, CALML4, CBLIF, CD44, CDHR5, CLCA1, CLIC4, CLRN1, CRB1, DCXR, ESPN, FOXA1, HYAL2, IFT20, IQGAP2, JAM3, LOC100515559, LRRK2, MYO6, MYO7B, NF2, PDGFRA,
PODXL, RAPGEF3, SLC27A4, TEK, USH1C, VCAM1

Genes annotated directly: is active in, IBA (8):
- PROM1 (prominin 1)
- MYO1B (myosin IB)
- MYO1H (myosin IH)
- MYO1D (myosin ID)
- STARD10 (StAR related lipid transfer domain containing 10)
- MYO1E (myosin IE)
- PROM2 (prominin 2)
- MYO1F (myosin IF)

Further genes annotated to more specific terms (12):
AMN1 CD24 CDHR2 CTNNB1 DPEP1 ITGAV ITGB3 LOC100521743 PDPN PTPRH SLC6A6 SLC7A8
